Set: integrin complex
Species: Homo sapiens
Database: Harmonizome dataset GO Cellular Component Annotations 2015
Description: A protein complex that is composed of one alpha subunit and one beta subunit, both of which are members of the integrin superfamily of cell adhesion receptors; the complex spans the plasma membrane and binds to extracellular matrix ligands, cell-surface ligands, and soluble ligands. (Gene Ontology, GO_0008305)
Link: http://amigo.geneontology.org/amigo/term/GO:0008305
Set type: cellular component

Genes (30):
- ITGA1 (integrin subunit alpha 1)
- ITGA10 (integrin subunit alpha 10)
- ITGA11 (integrin subunit alpha 11)
- ITGA2 (integrin subunit alpha 2)
- ITGA2B (integrin subunit alpha 2b)
- ITGA3 (integrin subunit alpha 3)
- ITGA4 (integrin subunit alpha 4)
- ITGA5 (integrin subunit alpha 5)
- ITGA6 (integrin subunit alpha 6)
- ITGA7 (integrin subunit alpha 7)
- ITGA8 (integrin subunit alpha 8)
- ITGA9 (integrin subunit alpha 9)
- ITGAD (integrin subunit alpha D)
- ITGAE (integrin subunit alpha E)
- ITGAL (integrin subunit alpha L)
- ITGAM (integrin subunit alpha M)
- ITGAV (integrin subunit alpha V)
- ITGAX (integrin subunit alpha X)
- ITGB1 (integrin subunit beta 1)
- ITGB2 (integrin subunit beta 2)
- ITGB3 (integrin subunit beta 3)
- ITGB4 (integrin subunit beta 4)
- ITGB5 (integrin subunit beta 5)
- ITGB6 (integrin subunit beta 6)
- ITGB7 (integrin subunit beta 7)
- ITGB8 (integrin subunit beta 8)
- LYN (LYN proto-oncogene, Src family tyrosine kinase)
- MYH9 (myosin heavy chain 9)
- NPNT (nephronectin)
- TSPAN32 (tetraspanin 32)
